# Alisertib

Organism: Homo sapiens
Source: DSigDB
Evidence: PubChem bioassay activity

Targets (1):
- YES1 (YES proto-oncogene 1, Src family tyrosine kinase): Potency 0.0218 uM
